Transcription factor: E4F1 (E4F transcription factor 1)
Species: Homo sapiens
Database: ChEA3, Enrichr query co-occurrence library
Content: the 300 genes that most often appear with the factor in gene lists submitted for enrichment analysis

Co-occurring genes (299):
NCOA3, BHLHE40, HOOK2, NR5A1, SNAPC4, EGR1, COLEC11, RHOT2, DDOST, MIB2, FASN, JUNB, PKN1, MYC, CEBPB, EPRS1, JUN, SRRT, SAFB2, POLR1B, PIGQ, MRPS12, PXDN, LRIG1, AKAP8L,
FOS, AURKB, CLCN7, FAAP100, POLRMT, TRABD, PITRM1, PDPK1, INTS1, MAPK8IP3, ABCB1, EHD1, BRAT1, MRPS7, TNK2, RAB11FIP3, CAPN15, PKD1, ITM2C, DDR2, ZGPAT, DVL1, TELO2, ATP13A1, CHTF18,
SRF, JUND, WDR90, NME3, NCOR2, NOTCH1, PRKCSH, RARA, ID3, CIAO3, PNKP, YJU2B, GDF15, MRTFA, NR1H2, RUVBL2, GNPDA1, LIME1, MRPL41, SCRIB, PUF60, TRIM28, ZMIZ1, SPSB3, RAB40C,
EDC4, EEF2, DDIT3, HSPB1, SREBF1, TCF7L1, ASPSCR1, MCRIP2, CPSF1, PIEZO1, SNRNP70, DDIT4, MED16, SRRM2, TXNIP, PDLIM7, ZBTB17, PLEC, PPRC1, IRF3, FEM1C, GADD45B, ESRRA, TRAF3, SQSTM1,
MEF2D, DPP7, CIC, HGS, TBL3, ANTKMT, MELTF, MLST8, CXXC1, NCLN, ECI1, NUBP2, ADRM1, TRRAP, WDR74, XAB2, CCL13, CDKN1A, MT2A, RFX1, PIAS4, DUS3L, TAF1C, FNBP4, SRSF2,
SH3GL1, ZFP36L2, ATAD3A, FANCA, ID1, MYH9, NR2F6, TRMT61A, SSBP4, ZNF692, CCND1, UPF1, HMG20B, POLD1, GADD45G, NOL6, MXD4, BTBD2, ARGLU1, QTRT1, CSNK1G2, CEP131, SLC75A1, PPP1R12C, RPS6KB2,
SMG5, SF3A2, RNF126, DGKZ, ALDOA, CITED2, AXIN1, NHERF1, POLR2A, TSSC4, MVD, APRT, NKTR, TPM1, ZBTB7A, ZNF598, NOP56, SIPA1, VIM, PRNP, NDUFS7, APBA3, CRELD2, GRAMD1A, CDT1,
PRR14, SMAD3, LRRC45, PABPN1, ANAPC2, FAM193B, GPR137, DNPEP, CKB, RPUSD1, STUB1, CROCC, KMT2B, IER2, MUS81, RXRA, NOP53, NAPSA, FASTK, SERPINB8, PSMC3, PCNT, WDR18, STK11, KHSRP,
TMEM259, FBXW5, ARFGAP3, U2AF2, CDK10, SMARCA4, PGAP3, HMGA1, RASSF7, PUS1, AGRN, POLR1G, MBD3, ZC3H3, PIM3, TANK, ATP5F1D, KLF6, HOOK1, MAP2K2, GPS1, RANGAP1, MAP4K2, PTBP1, MCM2,
ATF4, PKMYT1, IRS2, MIIP, UBC, MCM7, APOE, GCN1, ZFP36, MYO9B, GSDMD, DUSP12, SAFB, REXO1, PPP1R15A, EPN1, TRMT1, KIFC2, RHBDD3, IRF1, MEF2C, SRCAP, NXF1, LRP3, RNASEH1P1,
VEGFA, AP5Z1, NR4A1, RABEP2, DAPK3, RPS2, AARS1, S100A9, RNASE12, RING1, MMS19, SCAND1, CLASRP, LENG8, PNPLA6, BOP1, NEURL1, FLNB, CHD6, OGFR, IRF7, MYBBP1A, HDAC5, SDF2L1, LONP1,
ITPR3, TCIRG1, ACAP3, DOT1L, DOHH, GGA1, CTDSP2, GUK1, PHRF1, ULK1, CENPB, DDX54, RPLP2, DHX34, ANKRD11, FOXO3, POLR2E, UBTF, UBALD1, ZSWIM8, NDOR1, EZH2, ETS1, RPS15
